Set: regulation of organelle assembly (GO:1902115)
Species: Caenorhabditis elegans
Database: WormEnrichr library Coexpression Predicted GO Biological Process 2018
Set type: genes predicted for the term from their co-expression with genes already linked to it

Genes (200):
patr-1, gpa-16, npp-3, mdt-17, clk-2, ddx-17, depd-5, par-4, coh-4, parg-1, gla-3, arid-1, crml-1, him-17, lex-1, ribo-1, sqv-5, isw-1, dhhc-8, pqe-1, xpo-1, unc-71, nos-3, mep-1, lin-36,
uba-1, tra-2, ulp-2, F26F2.7, smc-4, ints-1, gon-4, hrde-1, csb-1, aap-1, rict-1, rsa-2, apr-1, nhl-2, cdk-12, sftb-1, rga-4, gei-17, panl-2, drp-1, let-363, imb-3, npp-15, kin-4, ubq-1,
trr-1, ced-7, gap-3, mex-1, tim-1, gon-14, par-3, tftc-3, fzr-1, cand-1, tlf-1, klp-19, taf-1, npp-6, dog-1, bmk-1, C01F1.6, capg-1, wrn-1, npp-10, lem-3, rcor-1, sin-3, apc-1, dsh-2,
rod-1, efa-6, srgp-1, pold-1, tbcd-1, glp-1, soap-1, hpo-11, dna-2, mtm-3, pifk-1A, dcap-2, mre-11, lem-2, tftc-1, plx-1, imb-2, nprt-1, gex-3, lin-5, atm-1, npp-9, lat-1, snf-6, ani-2,
hcf-1, nop-1, zyg-9, set-16, scc-3, ifet-1, ssl-1, hira-1, ect-2, dpy-28, snrp-200, spr-5, mat-1, scc-1, Y57A10A.31, rrf-3, pole-1, hda-1, tbc-2, let-765, sep-1, math-33, nos-1, apc-17, zif-1,
let-711, cdk-2, sel-2, vps-15, top-2, K12D12.5, mrck-1, hmp-2, M04F3.5, sur-2, wnk-1, rnr-1, psme-4, msh-6, ubr-5, nmy-2, pup-2, spt-5, cku-70, lin-13, cpsf-1, taf-6.2, mel-28, wee-1.3, phf-10,
npp-8, mcm-7, npp-21, mcd-1, athp-2, wve-1, rtel-1, ints-2, ced-3, rgr-1, puf-8, ani-1, emb-5, aspm-1, ergo-1, gld-4, him-1, pash-1, msh-2, hcp-1, ntl-2.2, npp-14, icp-1, meg-2, hecd-1,
F25G6.9, hsr-9, cmtr-1, mcm-4, prp-8, smgl-2, nfi-1, sec-31, ama-1, pfs-2, unc-40, T16G12.6, tlk-1, npp-7, spd-2, dagl-2, orc-1, eel-1, met-2, spt-16, cid-1, vab-1, scc-2, glo-2, teg-4
